# acyl-CoA 6-desaturase activity

Organism: Canis lupus familiaris
Source: Gene Ontology annotations
Aspect: molecular function
Evidence codes: IEA electronic annotation

Catalysis of the introduction of a cis double bond at carbon 6 of acyl-CoAs, introducing a new double bond between a pre-existing double bond and the carboxyl-end of the fatty acid. Specific reactions include: (9Z,12Z)-octadecadienoyl-CoA + 2 Fe(II)-[cytochrome b5] + 2 H+ + O2 = (6Z,9Z,12Z)-octadecatrienoyl-CoA + 2 Fe(III)-[cytochrome b5] + 2 H2O; and (9Z,12Z,15Z)-octadecatrienoyl-CoA + 2 Fe(II)-[cytochrome b5] + O2 + 2 H+ = (6Z,9Z,12Z,15Z)-octadecatetraenoyl-CoA + 2 Fe(III)-[cytochrome b5] + 2 H2O.

Genes annotated directly (1):
- FADS2 (fatty acid desaturase 2): enables, IEA

Identifier: GO:0016213
Synonyms: linoleoyl CoA desaturase activity; linoleoyl-CoA desaturase activity; linoleoyl-coenzyme A desaturase activity
Parent terms: is a acyl-CoA desaturase activity
